hsa04114 Oocyte meiosis
Homo sapiens, miEAA, miRWalk Pathways mature

microRNAs (164):
hsa-let-7a-5p, hsa-let-7b-5p, hsa-let-7c-5p, hsa-let-7d-5p, hsa-let-7e, hsa-let-7e-5p, hsa-let-7f-5p, hsa-miR-1-3p, hsa-miR-100-5p, hsa-miR-101-3p, hsa-miR-103a-3p, hsa-miR-106a-5p, hsa-miR-106b-5p, hsa-miR-107, hsa-miR-10a-5p, hsa-miR-10b-5p, hsa-miR-122-5p, hsa-miR-1226-3p, hsa-miR-1227-3p, hsa-miR-1229-3p, hsa-miR-124-3p, hsa-miR-125a-5p, hsa-miR-125b-5p, hsa-miR-126-3p, hsa-miR-128-3p,
hsa-miR-1296-5p, hsa-miR-1301-3p, hsa-miR-132-3p, hsa-miR-132-5p, hsa-miR-133b, hsa-miR-138-5p, hsa-miR-139-5p, hsa-miR-141-3p, hsa-miR-145-5p, hsa-miR-148b-3p, hsa-miR-149-5p, hsa-miR-151a-3p, hsa-miR-151a-5p, hsa-miR-152-3p, hsa-miR-155-5p, hsa-miR-15a-5p, hsa-miR-15b-5p, hsa-miR-16-5p, hsa-miR-17-5p, hsa-miR-181a-5p, hsa-miR-181b-5p, hsa-miR-182-5p, hsa-miR-183-5p, hsa-miR-185-5p, hsa-miR-186-5p,
hsa-miR-187-3p, hsa-miR-188-5p, hsa-miR-18a-5p, hsa-miR-1910-5p, hsa-miR-1914-5p, hsa-miR-192-5p, hsa-miR-193a-3p, hsa-miR-193b-3p, hsa-miR-194-5p, hsa-miR-195-5p, hsa-miR-196a-5p, hsa-miR-196b-5p, hsa-miR-197-3p, hsa-miR-199a-3p, hsa-miR-19b-3p, hsa-miR-200a-3p, hsa-miR-200b-3p, hsa-miR-200c-3p, hsa-miR-20a-5p, hsa-miR-21-5p, hsa-miR-210-3p, hsa-miR-212-3p, hsa-miR-214-3p, hsa-miR-215-5p, hsa-miR-219a-5p,
hsa-miR-22-3p, hsa-miR-221-3p, hsa-miR-222-3p, hsa-miR-223-3p, hsa-miR-23b-3p, hsa-miR-24-3p, hsa-miR-25-3p, hsa-miR-26a-5p, hsa-miR-26b-3p, hsa-miR-26b-5p, hsa-miR-27a-3p, hsa-miR-27b-3p, hsa-miR-28-5p, hsa-miR-29a-3p, hsa-miR-29c-3p, hsa-miR-302d-3p, hsa-miR-30a-3p, hsa-miR-30a-5p, hsa-miR-30b-5p, hsa-miR-30c-5p, hsa-miR-30e-3p, hsa-miR-31-3p, hsa-miR-31-5p, hsa-miR-32-5p, hsa-miR-320a-3p,
hsa-miR-320b, hsa-miR-324-5p, hsa-miR-328-3p, hsa-miR-331-3p, hsa-miR-335-5p, hsa-miR-339-5p, hsa-miR-33a-5p, hsa-miR-33b-5p, hsa-miR-340-3p, hsa-miR-340-5p, hsa-miR-342-5p, hsa-miR-34a-5p, hsa-miR-34b-5p, hsa-miR-34c-5p, hsa-miR-361-5p, hsa-miR-365a-3p, hsa-miR-375-3p, hsa-miR-376a-3p, hsa-miR-376c-3p, hsa-miR-378a-3p, hsa-miR-378a-5p, hsa-miR-383-5p, hsa-miR-421, hsa-miR-423-3p, hsa-miR-423-5p,
hsa-miR-424-5p, hsa-miR-425-5p, hsa-miR-449a, hsa-miR-449b-5p, hsa-miR-450a-1-3p, hsa-miR-450a-5p, hsa-miR-455-3p, hsa-miR-483-5p, hsa-miR-484, hsa-miR-488-5p, hsa-miR-497-5p, hsa-miR-503-5p, hsa-miR-505-3p, hsa-miR-505-5p, hsa-miR-532-3p, hsa-miR-590-3p, hsa-miR-598-3p, hsa-miR-615-3p, hsa-miR-663a, hsa-miR-7-5p, hsa-miR-744-5p, hsa-miR-766-3p, hsa-miR-769-5p, hsa-miR-874-3p, hsa-miR-877-3p,
hsa-miR-877-5p, hsa-miR-885-5p, hsa-miR-9-5p, hsa-miR-92a-1-5p, hsa-miR-92a-3p, hsa-miR-92b-3p, hsa-miR-93-3p, hsa-miR-93-5p, hsa-miR-935, hsa-miR-940, hsa-miR-941, hsa-miR-96-5p, hsa-miR-98-5p, hsa-miR-99a-5p
